# relaxation of smooth muscle

Organism: Rattus norvegicus
Source: Gene Ontology annotations
Aspect: biological process
Evidence codes: ISO sequence orthology

A process in which the extent of smooth muscle contraction is reduced. Smooth muscle differs from striated muscle in the much higher actin/myosin ratio, the absence of conspicuous sarcomeres and the ability to contract to a much smaller fraction of its resting length.

Genes annotated directly (1):
- Slc8a1 (solute carrier family 8 member A1): involved in, ISO

Further genes annotated to more specific terms (14):
Trpv4, Irag1, Sod1, Trpc1, Rgs2, Prkg1, Gucy1a1, AABR07006724.1, Adora2b, Bdkrb1, Kcnma1, Mir153, Ins2, Pgr

Identifier: GO:0044557
Synonyms: smooth muscle relaxation
Parent terms: is a relaxation of muscle
Child terms with annotated genes: smooth muscle relaxation of the bladder outlet (2); relaxation of vascular associated smooth muscle (12)
